Bardet-Biedl syndrome 3
Drosophila melanogaster, Alliance of Genome Resources disease annotations

A Bardet-Biedl syndrome that has material basis in homozygous mutation in the ARL6 gene on chromosome 3q11.

Identifier: DOID:0110125
Synonyms: BBS3
Parent terms: is a Bardet-Biedl syndrome
Evidence codes: IEA electronic annotation

Associated genes (1):
- Arl6 (ADP ribosylation factor-like 6): implicated via orthology, IEA based on ARL6 (Hsa), Arl6 (Mmu)
